regulation of bile acid metabolic process
Homo sapiens, Harmonizome dataset GO Biological Process Annotations 2023

Link: http://amigo.geneontology.org/amigo/term/GO_1904251
Set type: biological process
Association: gene-biological process associations from curated gene annotations
Measurement: association by literature curation

Genes (7):
CES1, ABCB11, PANK2, NR1H4, CYP7A1, FGFR4, SIRT1
